# ABC-type transporter activity

Organism: Candida parapsilosis CDC317
Source: Gene Ontology annotations
Aspect: molecular function
Evidence codes: IEA electronic annotation

Primary active transporter characterized by two nucleotide-binding domains and two transmembrane domains. Uses the energy generated from ATP hydrolysis to drive the transport of a substance across a membrane.

Genes annotated directly: enables, IEA (25):
HST6, CPAR2_703390, ATM1, CPAR2_503260, CPAR2_205610, CPAR2_600730, CPAR2_700030, YOR1, ADP1, MLT1, YCF1, MDL2, SNQ2, CDR1, CDR3, CPAR2_205440, CPAR2_603800, PXA2, CPAR2_103160, CPAR2_405280, PXA1, MDL1, CDR1B, ROA1, CPAR2_207430

Identifier: GO:0140359
Synonyms: ABC transporter; ABC-type efflux permease activity; ABC-type efflux porter activity; ABC-type transmembrane transporter activity; ABC-type uptake permease activity; ATP binding cassette transporter
Parent terms: is a ATPase-coupled transmembrane transporter activity
Child terms with annotated genes: ABC-type oligopeptide transporter activity (1); ABC-type phytochelatin transporter activity (1)
